# Testicular Neoplasms

Organism: Homo sapiens
Source: DisGeNET, all sources
Class: Neoplastic Process

Score 0.3 or more (8):
KITLG DMRT1 ATF7IP ERCC1 STK11 ERCC4 KIT BAP1

Score 0.1 to 0.3 (20):
AKT1, BAK1, CDKN1B, CENPE, EWSR1, GNAS, PITX1, PTEN, UCK2, WT1, MAD1L1, MCM3AP, SLC25A44, HPGDS, RFWD3, PRDM14, CDC73, GGNBP1, SEPTIN4-AS1, MIR3659HG

Score below 0.1, mostly text-mined (96):
- TP53 (tumor protein p53)
- AR (androgen receptor)
- XPA (XPA, DNA damage recognition and repair factor)
- PRKAR1A (protein kinase cAMP-dependent type I regulatory subunit alpha)
- PDE11A (phosphodiesterase 11A)
- MIR199A1 (microRNA 199a-1)
- MIR199A2 (microRNA 199a-2)
- ALOX12 (arachidonate 12-lipoxygenase, 12S type)
- ALOX5 (arachidonate 5-lipoxygenase)
- AZF1
- CALB2 (calbindin 2)
- ENTPD5 (ectonucleoside triphosphate diphosphohydrolase 5)
- CDK4 (cyclin dependent kinase 4)
- CDKN2A (cyclin dependent kinase inhibitor 2A)
- CDKN2B (cyclin dependent kinase inhibitor 2B)
- CGA (glycoprotein hormones, alpha polypeptide)
- CGB3 (chorionic gonadotropin subunit beta 3)
- CLU (clusterin)
- CTAG1B (cancer/testis antigen 1B)
- CTNNB1 (catenin beta 1)
- CYP1A1 (cytochrome P450 family 1 subfamily A member 1)
- CYP1A2 (cytochrome P450 family 1 subfamily A member 2)
- CYP19A1 (cytochrome P450 family 19 subfamily A member 1)
- DDX1 (DEAD-box helicase 1)
- ERBB2 (erb-b2 receptor tyrosine kinase 2)
- FEN1 (flap structure-specific endonuclease 1)
- FGFR3 (fibroblast growth factor receptor 3)
- FGFR2 (fibroblast growth factor receptor 2)
- FH (fumarate hydratase)
- MLANA (melan-A)
- FLT1 (fms related receptor tyrosine kinase 1)
- GDNF (glial cell derived neurotrophic factor)
- GHSR (growth hormone secretagogue receptor)
- GSTM1 (glutathione S-transferase mu 1)
- GSTP1 (glutathione S-transferase pi 1)
- GTF2H2 (general transcription factor IIH subunit 2)
- HRAS (HRas proto-oncogene, GTPase)
- HSPB1 (heat shock protein family B (small) member 1)
- HSPB2 (heat shock protein family B (small) member 2)
- HTC2 (hypertrichosis 2 (generalized, congenital))
- IFI27 (interferon alpha inducible protein 27)
- IGF1R (insulin like growth factor 1 receptor)
- IGF2 (insulin like growth factor 2)
- IL1A (interleukin 1 alpha)
- IL1B (interleukin 1 beta)
- INHA (inhibin subunit alpha)
- KDR (kinase insert domain receptor)
- LCT (lactase)
- LHCGR (luteinizing hormone/choriogonadotropin receptor)
- MGMT (O-6-methylguanine-DNA methyltransferase)
- NUCLEOLIN (nucleolin multifunctional protein)
- NPM1 (nucleophosmin 1)
- PDGFRB (platelet derived growth factor receptor beta)
- PGF (placental growth factor)
- PSMD9 (proteasome 26S subunit, non-ATPase 9)
- PSMD10 (proteasome 26S subunit, non-ATPase 10)
- ZNF354A (zinc finger protein 354A)
- CRIPTO (cripto, EGF-CFC family member)
- TGFBR1 (transforming growth factor beta receptor 1)
- VEGFA (vascular endothelial growth factor A)
- VHL (von Hippel-Lindau tumor suppressor)
- XIST (X inactive specific transcript)
- GHS (Goldenhar syndrome)
- HSPB3 (heat shock protein family B (small) member 3)
- MAPK8IP1 (mitogen-activated protein kinase 8 interacting protein 1)
- CLOCK (clock circadian regulator)
- MVP (major vault protein)
- PRMT5 (protein arginine methyltransferase 5)
- ZNRD2 (zinc ribbon domain containing 2)
- IFI44 (interferon induced protein 44)
- MRPL28 (mitochondrial ribosomal protein L28)
- DCTN6 (dynactin subunit 6)
- SUB1 (SUB1 regulator of transcription)
- SERINC3 (serine incorporator 3)
- ASCC3 (activating signal cointegrator 1 complex subunit 3)
- PATZ1 (POZ/BTB and AT hook containing zinc finger 1)
- KLK13 (kallikrein related peptidase 13)
- NXT1 (nuclear transport factor 2 like export factor 1)
- KLK14 (kallikrein related peptidase 14)
- TMED7 (transmembrane p24 trafficking protein 7)
- FXYD5 (FXYD domain containing ion transport regulator 5)
- DDX56 (DEAD-box helicase 56)
- SERINC1 (serine incorporator 1)
- WDR77 (WD repeat domain 77)
- CCDC54 (coiled-coil domain containing 54)
- CGB5 (chorionic gonadotropin subunit beta 5)
- CGB8 (chorionic gonadotropin subunit beta 8)
- CTAG1A (cancer/testis antigen 1A)
- SERINC2 (serine incorporator 2)
- TICAM2 (TIR domain containing adaptor molecule 2)
- TMED7-TICAM2 (TMED7-TICAM2 readthrough)
- MSH4 (mutS homolog 4)
- H3P9 (H3 histone pseudogene 9)
- H3P23 (H3 histone pseudogene 23)
- H3P10 (H3 histone pseudogene 10)
- H3P33 (H3 histone pseudogene 33)

UMLS: C0039590
